Organism: Caenorhabditis elegans
Source: Alliance of Genome Resources disease annotations
Evidence codes: IEA electronic annotation

Associated genes (1):
- syf-3 (Pre-mRNA-splicing factor Syf1/CRNKL1-like C-terminal HAT-repeats domain-containing protein): implicated via orthology, IEA based on CRNKL1 (Hsa)

Disease: progressive microcephaly with simplified gyral pattern and cerebellar hypoplasia
A congenital nervous system abnormality characterized by severe to profound global developmental delay with inability to sit or walk independently, almost no cognitive development, poor visual fixation, and absent speech; progressive, severe microcephaly; and notable structural brain abnormalities apparent on brain imaging, including simplified gyral pattern, lissencephaly, partial or complete agenesis of the corpus callosum, enlarged ventricles, and cerebellar hypoplasia, that has material basis in heterozygous mutation in the CRNKL1 gene on chromosome 20p11.
Identifier: DOID:0070716
Synonyms: MGCH; MICROCEPHALY, PROGRESSIVE, WITH SIMPLIFIED GYRAL PATTERN AND CEREBELLAR HYPOPLASIA
Parent terms: is a autosomal dominant disease; is a congenital nervous system abnormality
